# orotate phosphoribosyltransferase activity

Organism: Sus scrofa
Source: Gene Ontology annotations
Aspect: molecular function
Evidence codes: IBA biological aspect of ancestor; IEA electronic annotation

Catalysis of the reaction: orotidine 5'-phosphate + diphosphate = orotate + 5-phospho-alpha-D-ribose 1-diphosphate.

Genes annotated directly (1):
- UMPS (uridine monophosphate synthetase): enables, IEA; IBA

Identifier: GO:0004588
Parent terms: is a pentosyltransferase activity
